# Nuclear Membrane Reassembly (GO:0031468)

Organism: Homo sapiens
Source: Enrichr library GO Biological Process 2026
Set type: genes annotated to a Gene Ontology biological process
Resource: http://www.geneontology.org/

Genes (25):
- ANKLE2 (ankyrin repeat and LEM domain containing 2)
- BANF1 (barrier to autointegration nuclear assembly factor 1)
- BROX (BRO1 domain and CAAX motif containing)
- CHMP1A (charged multivesicular body protein 1A)
- CHMP1B (charged multivesicular body protein 1B)
- CHMP2A (charged multivesicular body protein 2A)
- CHMP2B (charged multivesicular body protein 2B)
- CHMP3 (charged multivesicular body protein 3)
- CHMP4A (charged multivesicular body protein 4A)
- CHMP4B (charged multivesicular body protein 4B)
- CHMP4C (charged multivesicular body protein 4C)
- CHMP5 (charged multivesicular body protein 5)
- CHMP6 (charged multivesicular body protein 6)
- CHMP7 (charged multivesicular body protein 7)
- NSFL1C (NSFL1 cofactor)
- RCC1 (regulator of chromosome condensation 1)
- REEP3 (receptor accessory protein 3)
- REEP4 (receptor accessory protein 4)
- SIRT2 (sirtuin 2)
- SPAST (spastin)
- UBE2I (ubiquitin conjugating enzyme E2 I)
- UBXN2A (UBX domain protein 2A)
- UBXN2B (UBX domain protein 2B)
- VPS4A (vacuolar protein sorting 4 homolog A)
- VPS4B (vacuolar protein sorting 4 homolog B)
